Acetaminophen Overdose
Homo sapiens, Enrichr library MAGMA Drugs and Diseases

Set type: genes mapped to variants associated with a trait
Resource: https://github.com/nybell/drugsets/tree/main/DATA/GENESETS

Genes (26):
SLC7A11, IGF1R, SFTPA1, GRIN2A, ACO1, KDM4E, ACY1, NTRK1, GRIN1, GRIN2D, H2AX, CXCR2, E2F1, SLC6A3, TOLLIP, GRIN2B, VWF, SLC2A4, LDLR, MT1E, CHUK, GSS, RELA, IKBKB, NR4A1,
GRIN3A
